Organism: Mus musculus
Source: Mouse Genome Informatics, Mammalian Phenotype annotations of single-gene genotypes

Genes whose perturbation gives this phenotype (31):
- Zfp467 (zinc finger protein 467): Zfp467<tm1.1(KOMP)Vlcg>/Zfp467<tm1.1(KOMP)Vlcg> PMID:33359894
- Sik3 (SIK family kinase 3): Sik3<tm1Htake>/Sik3<tm1Htake> PMID:22662228
- Tlr4 (toll-like receptor 4): Tlr4<Lps-d>/Tlr4<Lps-d> PMID:17519423
- Opa3 (optic atrophy 3): Opa3<m1Votr>/Opa3<m1Votr> PMID:22869679
- Dusp1 (dual specificity phosphatase 1): Dusp1<tm1Brv>/Dusp1<tm1Brv> PMID:16814733
- Agt (angiotensinogen): Agt<tm1Afu>/Agt<tm1Afu> PMID:11606482
- Gm16364 (predicted gene 16364): Gm16364<tm1Zhaoy>/Gm16364<tm1Zhaoy> PMID:34750570
- Dlk1 (delta like non-canonical Notch ligand 1): Dlk1<tm1.2Jvs>/Dlk1<+> PMID:23059197
- Mirc33: Mirc33<tm1.1Wtsi>/Mirc33<tm1.1Wtsi> PMID:30346946
- Pparg (peroxisome proliferator activated receptor gamma): Pparg<tm1Laz>/Pparg<tm1Laz> PMID:14536066
- Hat1 (histone aminotransferase 1): Hat1<tm1.1Mrpa>/Hat1<+> PMID:31290578
- Tchp (trichoplein, keratin filament binding): Tchp<tm1Inag>/Tchp<tm1Inag> PMID:33691104
- Dok1 (docking protein 1): Dok1<tm1Yyam>/Dok1<tm1Yyam> PMID:18204460
- Pgf (placental growth factor): Pgf<tm1Pec>/Pgf<tm1Pec> PMID:17003333
- Trpv1 (transient receptor potential cation channel, subfamily V, member 1): Trpv1<tm1Jul>/Trpv1<tm1Jul> PMID:18503767
- Cers6 (ceramide synthase 6): Cers6<tm1.1Arte>/Cers6<tm1.1Arte> PMID:25295788
- Traj18 (T cell receptor alpha joining 18): Traj18<em1Hwata>/Traj18<em1Hwata> PMID:28986544
- Abcg8 (ATP binding cassette subfamily G member 8): Abcg8<tm1Elk>/Abcg8<tm1Elk> PMID:23180829
- Crebbp (CREB binding protein): Crebbp<Gt(U-San)112Imeg>/Crebbp<+> PMID:11818964
- Gpr82 (G protein-coupled receptor 82): Gpr82<tm1Shbg>/Gpr82<tm1Shbg> PMID:22216272; Gpr82<tm1Shbg>/Y PMID:22216272
- Spart (spartin): Spart<tm1.1Xen>/Spart<tm1.1Xen> PMID:22619377
- Irx3 (Iroquois related homeobox 3): Irx3<tm1Hui>/Irx3<tm1Hui> PMID:24646999
- Abcg5 (ATP binding cassette subfamily G member 5): Abcg5<tm1Plo>/Abcg5<tm1Plo> PMID:23180829
- Bub1b (BUB1B, mitotic checkpoint serine/threonine kinase): Bub1b<tm2.1Jvd>/Bub1b<+> PMID:23300461; Bub1b<tm1Jvd>/Bub1b<tm3.1Jvd> PMID:31738183; Bub1b<tm1Jvd>/Bub1b<tm1Jvd> PMID:31738183
- Ccl2 (C-C motif chemokine ligand 2): Ccl2<tm1Rol>/Ccl2<tm1Rol> PMID:16691291
- Plin2 (perilipin 2): Plin2<tm1.1Asg>/Plin2<tm1.1Asg> PMID:23402988
- Wwtr1 (WW domain containing transcription regulator 1): Wwtr1<tm1Benj>/Wwtr1<tm1Benj> PMID:17636028; Wwtr1<tm1Benj>/Wwtr1<tm1Benj>
- Tlr2 (toll-like receptor 2): Tlr2<tm1Kir>/Tlr2<tm1Kir> PMID:20407745
- Itprid2 (ITPR interacting domain containing 2): Itprid2<tm1Sawa>/Itprid2<tm1Sawa> PMID:19156225
- Zfp217 (zinc finger protein 217): Zfp217<em1Sjia>/Zfp217<+> PMID:34065474
- Adipor2 (adiponectin receptor 2): Adipor2<tm1Dgen>/Adipor2<tm1Dgen> PMID:17327425

Further genes annotated to more specific terms (70):
- Lnpep (leucyl/cystinyl aminopeptidase)
- Bscl2 (BSCL2 lipid droplet biogenesis associated, seipin)
- Ccdc3 (coiled-coil domain containing 3)
- Crhr2 (corticotropin releasing hormone receptor 2)
- Mfsd2a (MFSD2 lysolipid transporter A, lysophospholipid)
- Cnot6l (CCR4-NOT transcription complex, subunit 6-like)
- Cmklr2 (chemerin chemokine-like receptor 2)
- Bmal1 (basic helix-loop-helix ARNT like 1)
- Cnot3 (CCR4-NOT transcription complex, subunit 3)
- Agtr2 (angiotensin II receptor, type 2)
- Foxo6 (forkhead box O6)
- Pck1 (phosphoenolpyruvate carboxykinase 1, cytosolic)
- Alkal2 (ALK and LTK ligand 2)
- Or12d17 (olfactory receptor family 12 subfamily D member 17)
- Plin1 (perilipin 1)
- Fgf21 (fibroblast growth factor 21)
- G0s2 (G0/G1 switch gene 2)
- Nr1h4 (nuclear receptor subfamily 1, group H, member 4)
- Adcy3 (adenylate cyclase 3)
- Apol6 (apolipoprotein L 6)
- Rbl1 (RB transcriptional corepressor like 1)
- Esrra (estrogen related receptor, alpha)
- Rapgef3 (Rap guanine nucleotide exchange factor (GEF) 3)
- Snrk (SNF related kinase)
- Trib1 (tribbles pseudokinase 1)
- Adgra1 (adhesion G protein-coupled receptor A1)
- Crtc3 (CREB regulated transcription coactivator 3)
- Nos3 (nitric oxide synthase 3, endothelial cell)
- Hif1an (hypoxia-inducible factor 1, alpha subunit inhibitor)
- Abhd6 (abhydrolase domain containing 6)
- Sertad2 (SERTA domain containing 2)
- Lncenc1 (long non-coding RNA, embryonic stem cells expressed 1)
- Fam13a (family with sequence similarity 13, member A)
- Samd4 (sterile alpha motif domain containing 4)
- Sra1 (steroid receptor RNA activator 1)
- Clstn3 (calsyntenin 3)
- Lyplal1 (lysophospholipase-like 1)
- Agpat2 (1-acylglycerol-3-phosphate O-acyltransferase 2)
- Epg5 (ectopic P-granules 5 autophagy tethering factor)
- Creb3 (cAMP responsive element binding protein 3)
- Phf2 (PHD finger protein 2)
- Ncor1 (nuclear receptor co-repressor 1)
- Lgals12 (lectin, galactose binding, soluble 12)
- Sprtn (SprT-like N-terminal domain)
- Ccdc92 (coiled-coil domain containing 92)
- Pik3r1 (phosphoinositide-3-kinase regulatory subunit 1)
- Enpp1 (ectonucleotide pyrophosphatase/phosphodiesterase 1)
- Nr2c2 (nuclear receptor subfamily 2, group C, member 2)
- Apmap (adipocyte plasma membrane associated protein)
- Zfp516 (zinc finger protein 516)
- Mir22 (microRNA 22)
- Eprs1 (glutamyl-prolyl-tRNA synthetase 1)
- Mir378a (microRNA 378a)
- Arrdc3 (arrestin domain containing 3)
- Mpzl3 (myelin protein zero-like 3)
- Zbtb22 (zinc finger and BTB domain containing 22)
- Tgfb1 (transforming growth factor, beta 1)
- Fmo5 (flavin containing monooxygenase 5)
- Arv1 (ARV1 homolog, fatty acid homeostasis modulator)
- Maf1 (MAF1 homolog, negative regulator of RNA polymerase III)
- Mirc54
- Npr3 (natriuretic peptide receptor 3)
- Foxa3 (forkhead box A3)
- Ncoa3 (nuclear receptor coactivator 3)
- Ccny (cyclin Y)
- Plaat3 (phospholipase A and acyltransferase 3)
- Fto (FTO alpha-ketoglutarate dependent dioxygenase)
- Cidea (cell death-inducing DNA fragmentation factor, alpha subunit-like effector A)
- Asap1 (ArfGAP with SH3 domain, ankyrin repeat and PH domain1)
- Ncor2 (nuclear receptor co-repressor 2)

Phenotype: decreased fat cell size
reduction in the size of fat-storing cells found mostly in the abdominal cavity and subcutaneous tissue of mammals
Identifier: MP:0009269
Synonyms: decreased adipocyte size; decreased lipocyte size; reduced fat cell size
Parent terms: is a abnormal fat cell morphology
Child terms with annotated genes: decreased white fat cell size (68); decreased brown fat cell size (15)
